# osteomyelitis

Organism: Rattus norvegicus
Source: Rat Genome Database disease ontology annotations
Evidence codes: ISO sequence orthology

A bone inflammation disease that has material basis in infection located in bone or located in bone marrow.

Genes annotated directly (5):
- Il6st (interleukin 6 cytokine family signal transducer): ISO from ClinVar PMID:25741868
- Samd9 (sterile alpha motif domain containing 9): ISO from ClinVar PMID:25741868
- Ptch1 (patched 1): ISO from ClinVar PMID:25637381
- RT1-Bb (RT1 class II, locus Bb): susceptibility, ISO PMID:18312480
- Il2rg (interleukin 2 receptor subunit gamma): ISO from ClinVar PMID:17576681

Further genes annotated to more specific terms (14):
- Acyp2 (acylphosphatase 2)
- Crp (C-reactive protein)
- Il1r1 (interleukin 1 receptor type 1)
- Il1rn (interleukin 1 receptor antagonist)
- Lpin2 (lipin 2)
- Mlkl (mixed lineage kinase domain like pseudokinase)
- Mynn (myoneurin)
- Nfkbia (NFKB inhibitor alpha)
- Pstpip2 (proline-serine-threonine phosphatase-interacting protein 2)
- Rela (RELA proto-oncogene, NF-kB subunit)
- Tert (telomerase reverse transcriptase)
- Tlr2 (toll-like receptor 2)
- Tlr4 (toll-like receptor 4)
- Zbtb46 (zinc finger and BTB domain containing 46)

Identifier: DOID:1019
Synonyms: osteomyelitides
Parent terms: is a bacterial infectious disease; is a fungal infectious disease; is a bone inflammation disease; is a Inflammation; is a Infectious Bone Diseases
Child terms with annotated genes: mastoiditis (4); chronic recurrent multifocal osteomyelitis (10)
